GO term: regulation of necroptotic process
Species: Sus scrofa
Database: Gene Ontology annotations
Description: Any process that modulates the rate, frequency or extent of a necroptotic process, a necrotic cell death process that results from the activation of endogenous cellular processes, such as signaling involving death domain receptors or Toll-like receptors.
Identifier: GO:0060544
Parent terms: is a regulation of programmed necrotic cell death
Regulates: regulates necroptotic process
Child terms with annotated genes: positive regulation of necroptotic process (4); negative regulation of necroptotic process (9)
Aspect: biological process
Evidence codes: IBA biological aspect of ancestor; IEA electronic annotation

Genes annotated directly (1):
- SPATA2 (spermatogenesis associated 2): involved in, IBA; IEA

Genes annotated directly: involved in, IEA (5):
CFLAR, CYLD, RIPK1, LOC100622590, BIRC2

Further genes annotated to more specific terms (9):
- MUTYH (mutY DNA glycosylase)
- PELI1 (pellino E3 ubiquitin protein ligase 1)
- CASP6 (caspase 6)
- RIPK3 (receptor interacting serine/threonine kinase 3)
- SLC25A4 (solute carrier family 25 member 4)
- ADPRS (ADP-ribosylserine hydrolase)
- ZBP1 (Z-DNA binding protein 1)
- BOK (BCL2 family apoptosis regulator BOK)
- CASP8 (caspase 8)
